peptide alpha-N-acetyltransferase activity (GO:0004596)
Mus musculus, miEAA, GO Annotations indirect mature

microRNAs (3):
mmu-miR-7b-5p, mmu-miR-301b-3p, mmu-miR-19b-3p
